# L-glutamate dehydrogenase [NAD(P)+] activity

Organism: Dictyostelium discoideum
Source: Gene Ontology annotations
Aspect: molecular function
Evidence codes: IDA direct assay; IEA electronic annotation; ISS sequence or structural similarity

Catalysis of the reaction: L-glutamate + NAD(P)+ + H2O = 2-oxoglutarate + NH4+ + NAD(P)H + H+.

Genes annotated directly (1):
- glud1 (NAD-dependent glutamate dehydrogenase): enables, IDA PMID:1656203; IEA; ISS

Further genes annotated to more specific terms (1):
glud2

Identifier: GO:0004353
Synonyms: L-glutamate:NAD(P)+ oxidoreductase (deaminating)
Parent terms: is a amino-acid dehydrogenase [NAD(P)+] activity
Child terms with annotated genes: L-glutamate dehydrogenase (NAD+) activity (2); L-glutamate dehydrogenase (NADP+) activity (1)
